Gene set: Abnormal Testis Morphology MP:0001146
Species: Mus musculus
Database: Enrichr library MGI Mammalian Phenotype Level 4 2024
Set type: genes associated with a phenotype
Resource: http://www.informatics.jax.org/

Genes (309):
Abo, Adamts12, Adgrg1, Adgrv1, Adm2, Adra2a, Agpat2, Ak7, Akap9, Akt1, Amelx, Anxa13, Aoc1, Ap4e1, Apbb1ip, Apobec1, Ar, Arsa, Asb4, Atf2, Atg14, Atm, Atp1b1, Bad, Baiap2,
Bambi, Blk, Bmpr1b, Bscl2, Bsg, Btbd18, C22ORF39, Ca6, Cacna2d2, Calb1, Camk4, Casp2, Ccdc110, Ccdc42, Ccdc88c, Ccnb1ip1, Cd248, Cd27, Cdan1, Cdh11, Cdk16, Cdk4, Cdkn1a, Celsr1, Cer1,
Cfap91, Ch25h, Chchd10, Chchd2, Chmp2b, Chuk, Clasp1, Clca2, Clcn2, Cndp2, Cngb3, Cnot7, Cnpy2, Col4a2, Crx, Crygn, Csf3r, Csnk2a2, Ctcfl, Cthrc1, Cul4a, Cxcr4, Cygb, Cyp11a1, Cyren,
Cyth4, Dazap1, Dgke, Dhh, Dmrtb1, Drgx, Dync1li1, Ebf2, Edc3, Efemp1, Elmo1, Endog, Eppin, Ercc2, Esr1, Ewsr1, Extl3, Fa2h, Fads1, Fads2, Fah, Fam167a, Fancd2, Fancg, Fbxl3,
Fgd3, Fgd5, Fgf9, Fkbp4, Foxe3, Fstl3, Gabra5, Gabrg2, Gabrr2, Gal3st1, Gas2l1, Gatm, Gbgt1, Gga1, Gja10, Gna15, Gnrhr, Golga3, Gp1bb, Gpbar1, Gpld1, Gpr160, Gpx1, Gtf2a1, Hcls1,
Hhat, Hmgb2, Hormad1, Hormad2, Hsd17b4, Il9, Jazf1, Kbtbd11, Kcnab3, Kcnj6, Kcnn4, Kif13a, Kif6, Kiss1r, Klhl1, Klhl6, Kpna2, Krt1, Krt2, Krt31, Lama2, Lamtor1, Lgr4, Lipe, Lmtk2,
Loricrin, Lrat, Lrfn3, Lrp2, Lrrc8c, Lst1, Lypd6, Mc3r, Mc5r, Mei4, Meis3, Mfsd2a, Mogat2, Mgat2, MORC2, Mplkip, Mybl1, Naa10, Ncoa2, Ndrg3, Ndufa13, Nhlh2, Nhsl1, Nos2, Npat, Nphp1,
Npr3, Nr0b1, Nr5a1, Nsun2, Nt5e, Or1e1, Id3, Otc, Ovol1, Pabir2, Pafah1b1, Pank2, Parp12, Pax2, Pcgf2, Pcnt, Pdcd6ip, Pde11a, Pdk1, Pdk2, Pepd, Pfkm, Pgap6, Pgc, Phf19,
Pi16, Pias2, Pign, Pla2g2f, Pla2g5, Plat, Plekha1, Pllp, Plpp6, Plppr5, Plxna4, Rbp4, Pramex1, Prkab1, Prkcq, Prss33, Psmb11, Ptdss2, Pth2, R3hdm1, Rab11fip2, Rabl2, Rac1, Ranbp2, Rara,
Rassf8, Rbm22, Rec114, Reg3a, Rfk, Rhag, Rln1, Rnf4, Rpe, Rpgrip1l, Rpl31, Rspo1, Rtn4rl2, S100a1, Sack1b, Sack1d, Sack1h, Sacm1l, Sall3, Sbf1, Sbspon, Scara5, Scel, Scmh1, Scml2,
Sgpl1, Sh3pxd2a, Sinhcaf, Six5, Skp2, Slc37a2, Slitrk1, Sox3, Spata22, Srr, Ssr1, Star, Sult1a1, Sult1e1, Sycp2, Tacstd2, Taf7l, Tafazzin, Tcf21, Tcf25, Tent4a, Tex19.1, Tgds, Tgfb3, Thop1,
Tle3, Tmed10, Tmem119, Tmem184b, Tmem237, Tmem45a, Tnfsf8, Tph2, Trappc1, Trappc2l, Trp53inp2, Tspan32, Tst, Twist2, Txndc5, Tyro3, Ubqln4, Ubtf, Unc13b, Upf3a, Usp26, Vti1a, Wnt11, Xpa, Xrcc5,
Zbtb16, Zbtb46, Zc2hc1c, Zdhhc14, Zfand6, Zfp474, Zmynd11, ZNF644
